Experiment (factor, PMID, method, cell type, species): RELA 24523406 CHIPSEQ FIBROSARCOMA HUMAN
Species: Homo sapiens
Database: ChEA3, literature ChIP-seq library
Content: genes bound by the factor in one published ChIP-seq study

Putative targets (1152):
DYRK2 DENND3 MT3 PPP1R15A PLAU CFB WDR11 IER2 BDKRB1 SLC9A8 DMP1 AFP PDZD2 PFN1 HMGN1 SPATA2L SLC49A4 MLLT6 FAM234A JUN ACSS1 SPI1 UBE2Z SLC30A7 TRIM47
SIX4 CYP2E1 HLA-A CYP27B1 RFX5 PAFAH2 CCR5 YY1 IGSF3 YJU2 HSP90AA1 CD40 DHRS7B DTX2 MARCKS GAD1 PTPN2 ORM1 NCAM1 STX4 CDC42EP5 RBM14 PTPN12 UGP2 RNASE4
WDR45B AKR1B1 HIVEP2 NPRL2 TFEC AQP4 GCLM TGM1 ZNF33B DUSP5 CD3G ZNF436 DENND4A JUNB SLITRK5 SLC16A5 MCUR1 PCDH1 CCND3 SRGAP1 ADH1A RPL23A IL17F PGLYRP1 SNCAIP
RFTN1 ITSN2 ST3GAL1 ERI2 MYADM ABCG8 VCAM1 IL12B EPS8 AGER HCST ERVW-1 SERPINH1 SP7 TLE1 RAPH1 TRAF2 CCDC107 ADGRG1 MMP3 DENND2B NIPA1 CXCL5 HNRNPF MYOZ1
CCL2 SLC5A2 ERF SUPT16H UBN2 CDK6 CDK17 EHBP1 SULT2B1 CD83 PIGR FSCN1 NIBAN1 BDKRB2 REV3L MKLN1 NLRP2 IGFBP1 NCOA7 PLEKHG2 ATG16L2 CYFIP1 SLC6A6 LIPG SEMA4C
PRPF39 TMBIM1 IL15 TEF CKS1B CLIC1 ABCB9 GCNT1 DNAH7 EGR1 GNAL ZNF574 SLC11A2 CSF3 PLCE1 HSD17B8 SECISBP2 GCNT3 RBBP4 INTS6L VIM SLC36A4 TANK HMOX1 CXCR2
CD209 ECM2 SRCAP BIRC3 TCF7L2 APOBEC3A CYTH4 UTRN CXCL11 KDM2A NQO1 ALCAM METTL2B PTPN1 EIF2AK3 PARD3 CREB3 TLL1 HSPA1A COQ8B PPP5C PI3 CYB561D2 F8 EFHC2
NXT1 PCMTD1 MLLT11 MASTL SRGN TPM1 KCNJ15 TRIM15 DUSP10 ASB6 HSPA1L BAX KLK3 CD59 TNFAIP2 ZNF438 PTGIS ARL6IP5 TMEM102 ENO1 TRAPPC3 PATL1 PPP6R3 RAMAC PLEKHH2
CXCL2 NR4A2 TFCP2 RTEL1 KIF26A CXCL6 PLEKHG6 MTHFD2L S100A13 PIM1 LGALS3 PLPP6 GFRA1 SERPINA3 KCNS3 RBM47 ARHGEF2 CYB5A OPRM1 BLOC1S1 OPN1SW WRAP53 ABCG5 PAX8 CR2
POLR1F LYRM4 IGFBP2 CCL22 FKBP15 PTS PLK3 ZBTB14 ZBTB25 TFF1 BACH1 ARID2 LTA KLHL21 ASS1 GRB7 CD80 TOM1 NUMB STRA6 PTK6 KISS1 TNFAIP1 LAMB2 INHBE
NDP CD69 SEC24A UGGT1 DOCK10 ECT2 F2RL3 RAB30 PGR RPS28 APOD ITGB2 GEM DEFB4A PIK3AP1 HAMP E2F3 EIF4A2 CCNL1 UNKL NANS PAWR UPF3B STAT1 ZCCHC8
THBS1 PDE7A MYC PRCP HES1 FRMD4A DUSP3 SDC4 PDE6D CHD2 ZHX2 CPLX2 RFX2 DICER1 NRXN2 KCNN2 ST6GALNAC1 PTPN13 ARID1A PARP4 TFE3 IL1A TPM4 PCSK2 CSRP2
ZBED3 PIGF TICAM1 RDH5 COX4I1 B2M ZBTB1 APOE CANT1 HAVCR1 ST8SIA1 EDN1 NEU1 SLC7A5 POMC IL2RA NDST1 SMPD1 UGT2A3 CASP4 RBKS CLDN4 ZC3H12A PSEN1 REPIN1
PSME1 SOX9 TRAF4 SELP TRIM55 STX11 BABAM2 CDC14B CCL17 WDR89 FASTKD4 DUSP22 KLF10 LINC02912 CTSB USP43 TNC PDCD2L MUC2 PQBP1 MST1L F3 IL2 SLC16A1 NNMT
FCGRT PRL LCN2 PLLP HLA-B CIDEA GRK5 HIF1A BCL9L MCM7 MDK FOSL2 LYZ ACHE CCDC97 DCTN4 KLF5 RPH3AL NXT2 NEO1 STARD3NL CDX1 TPD52 PARD6B PDGFB
RILPL2 CD48 PTTG1IP CASP10 SWAP70 APP ABR DNAJB6 PTEN CD274 USP49 MBP ANKLE2 IGKC HBZ KRT3 RARRES1 HOXA3 PSME2 UMPS SLC34A2 PHLPP2 LMNA ALOX12B ENO3
KCNMA1 LFNG SERPINE1 UBOX5 BMP2 SPAG9 BCAR3 LTB KLHL5 FN1 WWP1 S100A10 ZFP91 CSF2 TINAG CCND1 CDKN1A RAB3IP ABCB1 SMPD2 PPTC7 S100A2 DNASE1L2 GRM2 TP53I3
IL9 TSG101 DRC10 FTH1 MAFF SF3B1 CRP RACK1 PTX3 NEK6 PRRT2 NR4A1 PTP4A2 MUC17 TLR9 GCLC PPIL6 APOBEC2 S100A6 GLRX THAP6 PANX1 ARL4A PLXNB2 DLG4
ITGBL1 IFIH1 SRCIN1 GSDMD GADD45B IL32 SERPINE2 MED13 NUB1 FASTKD5 RBM23 IKBKB IL12A BDNF H3-3B ARFRP1 GRIN2A GNRH2 HDGF BCL2A1 ERBB2 PRKCH VEZF1 IFI44L GATA3
MUC1 ZFP36L1 SNAPC1 LEF1 CTSL SLC25A45 RIPOR1 PSMB9 MYO1G DCLRE1A BTBD19 IL23A LARP6 ZNF33A PTAFR IER3 NSFL1C ZFHX3 BMP4 HSPG2 IKZF3 RHOG VPS53 GALNT18 SMG1
PAPPA LBR ZDHHC24 KCNT2 B3GAT3 TGM2 PTGES SYS1 PER1 ART1 NDUFB7 NINJ1 ARF1 KTN1 IKBKE G6PC1 F11R PDE4D SCNN1A SERPINB1 BICDL1 NOS1 LSR IFNAR2 IRF4
DCTPP1 ARL5B GZMB MYB CCL1 SLC3A2 SPSB1 SS18 GSTP1 TCF19 SH3BGRL SDCBP PRKAA1 HGF SACK1G CTSS UQCRC2 PSMA2 ABTB2 MMD SYNPO FOSL1 CCL19 TAPBP PJA2
G3BP1 LPGAT1 MZF1 TP53 ASAP1 CEBPD LZIC PHLDB1 IL15RA FCGBP ESPL1 LTBP4 TESK2 ASB9 NAMPT CYTH1 CCL5 STAT5B IER5 NOD2 FOS ICOS COQ8A RBM17 ITGB8
KLF3 TNFSF10 SHC1 OPRD1 MED15 RCAN1 LTF INO80C PSD3 RALY AHCTF1 SLC41A2 RNF19A NFIC ATP1A2 TRIM16L WDR7 BCL2L11 LDLR TRIM69 ICAM1 CD34 SRRT TRIOBP KRT15
SLC29A1 G6PD ST6GAL1 COLEC10 EBI3 CXCL10 IL17A DUSP6 CD40LG MAML2 TXNRD1 CCR7 P2RY6 TPT1 RASA2 CXCL1 CHDH BACE1 PPP1R14B BCAR1 RPS2 NOCT CYBA COL1A2 LGALS1
QKI CBR3 PTGER4 ARHGAP27 NFATC2IP HLA-G KRT18 ESCO2 NTRK3 STAT6 UXS1 BMI1 SNUPN TAF1B NDUFV2 RELB TP63 SPP1 SCRN2 ITIH2 ANXA7 ZBTB10 AMACR TCN2 CD55
MAP7 ATOX1 PENK CCL28 KITLG IL27 MAFG GPX4 SLC39A10 CS PABPC1 NCOA4 BNIP1 CXCL9 AP2A1 C4BPA GRAMD1A PRKACA CD86 PPIF SOX13 NR3C1 BTK CBX5 WWC1
IRF1 CCDC25 NFAT5 FASLG UBQLN4 TPPP3 TPCN1 SENP2 FABP6 EFEMP2 GPBP1 RELA HMGCS1 RAG2 ZFHX2 DDR1 EMC8 RHOF MTMR2 IRF2BP2 TRAF1 GGT1 TFF3 RUFY1 ZNRD2
ASPH TTC23L SLC2A5 CCL11 SERPINA1 ABI1 TNFAIP3 AMH CPD PDCD5 MMP1 PWWP2A FBXO46 SYNGR2 BAIAP2L2 CSF1 RARG SLC48A1 APLF CXCR5 SUPV3L1 CREB1 BRCA2 FCHSD2 SPATA19
NOX1 ATXN2L ARNT2 THOC1 RFFL MYH9 CD63 CAPNS1 MADCAM1 IL1B KLK10 TF TPBG MAP4K1 MITD1 TSNARE1 TNFSF13 LRG1 RAPGEF3 NT5M WDR31 IRF2 TNFRSF9 TBL1XR1 NFKBIZ
STING1 CHST15 TNFSF13B AKAP13 RCHY1 FOXP4 CA13 SYT1 GPR108 TXNL1 CYP3A5 CALCB MAPK14 SKP2 ZNF823 HBE1 DHX9 KCNK5 ALOX12 GCH1 CCDC124 IGF2BP1 FLOT2 MAP2K3 ARL14
RUSC1 C3 CCL23 INHBA ZBBX NFKBID CARD14 PLCD1 CCL4 SH3BP4 STAT5A MANBAL LPXN KRT6B AR CAV1 ETS2 ZNRF1 BOD1 AP1S3 FLNA GLI1 TENM1 SLC31A1 AZIN1
TBC1D10A SUB1 PLA2G4C PNKD IGHG1 TNF PIK3CA TMEM105 IL13 COTL1 NFKBIE ZMIZ2 TMEM50A IGHE TRIM44 PRDM1 RNF31 THBS2 GRK3 BBC3 RIPK2 ART4 ELF3 ZNF366 CEACAM1
SH2D3A FAS PDYN EHD2 SAR1B GUCY1A2 APOBEC3B S100A4 CYP19A1 PAN2 NBEAL1 PDE10A TJP3 VEGFC CLCF1 IL6 CACHD1 IL1RN SLC7A2 TRPC1 TNFRSF10B SLFN12 FARS2 SLPI KLF4
SQSTM1 ATR BIN3 ANKRD28 GPR137 CDC42EP4 ABCB4 TLR2 RND1 TPRA1 SENP3 CLDN16 AP4M1 RAB27A NAB2 FAM111A IFNB1 KDM6B HNF1A SNAP25 FECH TERT ZNF706 C1QTNF6 ENO2
STX1A CXCR1 APOC3 BIRC2 TFG RASSF9 BTG3 SLC25A12 BLNK TSPAN15 PIK3C2B ITGB1 UCP2 ARHGEF40 TNFRSF4 C2CD4A ABCA1 SP3 PFDN4 NBN AGR2 NFKBIA GRN CFAP52 GSN
FOXK1 IDO1 HSD11B2 DDA1 STX10 TNFSF15 GJB1 SLC2A6 UPP1 PHLDA1 SELENOS LAMB3 NDUFA7 MMP9 TRIM31 TBC1D12 MAP3K11 TSKU OXTR PLA2G4A MID1 PRKAB2 CCL20 C1S MYLK
NPY1R FFAR2 KRT5 SERPINB8 ZNF467 TACR1 JMY AGO2 TAP1 TNIP3 AHNAK PTMA NOS2 POLR2A SLC25A37 CSAD NGF HMGXB4 VMA22 ITPRIP AMOTL2 UNC13D TRAPPC10 GABPB1 OLA1
ADORA1 KMT2E CD70 CYB561 HPSE PLEKHG3 SLC8B1 DSTN TREM1 CCNG1 CFL2 PTGS2 RDH16 CALD1 TNFRSF1B FSTL3 PTGDS PRRG4 NDE1 IFT20 STK39 ADAM19 XIAP APBB2 NRG1
RNF126 RAB11FIP5 RBM24 EGFR S100A3 DPP4 SMCHD1 GRIN1 SYT2 BGN B4GALT5 BRI3BP PDGFRA DIO2 ZNF101 CLTA NOTCH2NLA ALDH3A1 EPO SOD1 ABHD2 IL11 MID1IP1 UBB ALOX5
PPP1R15B GBP1 USP54 AGT FCHO1 IL18R1 CXCL3 WT1 BNIP3 MEAK7 NAV2 UBE2M TRIM8 PBX2 TMTC2 TIMM17B CD74 CXXC5 KLRA1P TNIP1 SPECC1 IL10 ABCC6 SHC3 NFE2L2
RMDN1 LHFPL2 STX8 PTGIR SPPL2A FBXW11 CFLAR BFSP1 EPHA1 RPS27A CLIC4 CDH23 TMBIM4 ST7 HAS1 HELLS AP2B1 NFKB1 IRF7 PRMT1 MX1 BCL2L1 DIAPH2 BCAT1 SULT1C4
DPYD PHLDB2 TIFA RAB21 ATG13 CHI3L1 CCDC57 RB1CC1 HNF4A NMNAT1 TRIP4 MTHFR DUSP1 SELE SIAH1 FGF8 TFPI2 NFKBIB RHCG SNAI1 PTHLH BCL2 BHLHE40 GTF2E1 SOD2
ZFX VRK1 LBP UGT1A6 MGLL REL STK40 PYCARD DTX4 SMURF1 PFKP VHL ENG GPRC5A NAV1 NHLRC2 PARK7 RAG1 NR4A3 CXCL8 CDC37 SKIL C2 SIX5 CYP7B1
LRRIQ1 TBL1X TLCD1 ATP9A BCL3 MAP3K8 AKR1C1 GNAI2 NRCAM TPMT TAF4B MARF1 NBL1 IL4I1 DDX47 CDK12 NEK8 FCER2 PDLIM7 LENG9 PARP1 IL7 TRIM25 PLEC ALPK1
WNT10B DPP3 GALT PRKCD TAF1D DHPS ANKRD9 MRPS24 CCND2 PGK1 TSPAN14 NFKB2 IZUMO1 AICDA PRF1 UPK1B AGTRAP CLDN2 CD38 ANGPT1 MID2 CD44 ADRA2B SRC IFNG
TWIST1 OLR1
